Transcription factor: BigH1 (Histone H1 variant BigH1)
Species: Drosophila melanogaster
Database: TFLink, small- and large-scale evidence

Targets (33):
- CG6184 (uncharacterized protein)
- CG17754-RA
- CG31999 (uncharacterized protein)
- CG12607-RC
- CG3687 (uncharacterized protein)
- CG17754 (uncharacterized protein)
- BigH1 (Histone H1 variant BigH1)
- pan (pangolin)
- Gpo3 (Glycerophosphate oxidase 3)
- CG9380 (uncharacterized protein)
- Rad17 (Rad17)
- LManIV (Lysosomal alpha-mannosidase IV)
- CG7786 (uncharacterized protein)
- CG32645 (uncharacterized protein)
- CG34031 (uncharacterized protein)
- CG33268 (uncharacterized protein)
- ft (fat)
- Ir11a (Ionotropic receptor 11a)
- CG17929-RB
- baf (barrier to autointegration factor)
- Rad17-RA
- nonA-l (nonA-like)
- CG17929 (uncharacterized protein)
- Ars2 (Arsenic resistance protein 2)
- NTPase (NTPase)
- lobo (lost boys)
- CG9903 (uncharacterized protein)
- w (white)
- CG7367 (uncharacterized protein)
- ort (ora transientless)
- CG45546 (uncharacterized protein)
- CG12607 (uncharacterized protein)
- CG12818 (uncharacterized protein)
